# regulation of D-glucose import across plasma membrane

Organism: Rattus norvegicus
Source: Gene Ontology annotations
Aspect: biological process
Evidence codes: IDA direct assay; IEA electronic annotation; IMP mutant phenotype; ISO sequence orthology; ISS sequence or structural similarity

Any process that modulates the frequency, rate or extent of the import of the hexose monosaccharide glucose into a cell.

Genes annotated directly (8):
- Hk2 (hexokinase 2): acts upstream of or within, ISO
- Slc25a27 (solute carrier family 25, member 27): involved in, IDA PMID:21607879
- Rtn2 (reticulon 2): acts upstream of or within, ISS; ISO
- Rps6kb1 (ribosomal protein S6 kinase B1): involved in, IMP PMID:18952604
- Appl1 (adaptor protein, phosphotyrosine interacting with PH domain and leucine zipper 1): involved in, ISO
- Pla2g1b (phospholipase A2 group IB): involved in, ISO; ISS PMID:1918029
- Aspscr1 (ASPSCR1 tether for SLC2A4, UBX domain containing): acts upstream of or within, ISO
- C1qtnf12 (C1q and TNF related 12): involved in, IEA; ISO

Further genes annotated to more specific terms (69):
Pid1 Opn3 Akt2 Ocln Irs1 Gdf1 Slc1a2 Stxbp3 Tnf Grb10 Oga Rhoq Igf1 Prkca Osbpl8 Klf15 Crebl2 Adipoq Ptpn11 Mapk14 Enpp1 Mef2a Cartpt Upk3b Rap1a
Nfe2l2 Appl2 Adipor2 Lmbrd1 Fgf19 C2cd5 Grk2 Erfe Rab13 Rnasel Sorbs1 Ins2 Pth Ostn Lep Prkci Repin1 Rab8a Fgf21 Capn10 Mfn2 Mir223 C1qtnf2 Rasa1 Cers1
Prkcd Esr1 Gpc3 Pou4f2 Gsk3a Prkaa1 Erbb4 Akt1 Ace Itln1 Tert Irs2 Erbb3 Myc Ahi1 Insr Pea15 Mif Sirt6

Identifier: GO:0046324
Synonyms: regulation of glucose import; regulation of glucose uptake
Parent terms: is a regulation of D-glucose transmembrane transport
Regulates: regulates D-glucose import across plasma membrane
Child terms with annotated genes: negative regulation of D-glucose import across plasma membrane (22); positive regulation of D-glucose import across plasma membrane (49)
